Transcription factor: CREB3 (cAMP responsive element binding protein 3)
Species: Homo sapiens
Database: ChEA3 tissue library, lung
Content: genes co-expressed with the factor in samples of this tissue

Co-expressed genes (300):
YIF1A, MYDGF, COPE, TMED1, SRPRB, PSMB1, CLIC1, FDX2, EIF6, MRPL17, ZNRD2, C19orf53, SNRPC, GADD45GIP1, MRPL34, OSTC, MRPL55, MTCH2, NDUFB10, ANAPC13, MRPL15, PSMA7, PSMB6, NDUFA13, REXO2,
PSMC4, NOSIP, BUD31, HIKESHI, GFUS, PSMB5, STYXL1, CHMP2A, SDF2, PSMB3, PSMC1P1, TMEM208, TRIAP1, PSMD13, NCBP2AS2, COMMD5, NXT1, TRAPPC4, GEMIN7, PSMA1, MRPL27, NDUFA11, KDELR2, LAMTOR2, ATRAID,
DRG1, PSMC3, MRPS12, SNRPD2, TMEM147, MRPL36, LAMTOR5, PFDN1, TTC1, TFPT, PSMD8, NUBP1, CFAP20, AK6, FARSA, FIBP, THYN1, MDH1, CYC1, DGUOK, TAF9, PRELID1, TMEM14C, MRPS24, CCDC124,
UQCRQ, EXOSC4, MRPL13, PSMC2, BAD, ARL2, EIF3I, BRMS1, TMEM205, HINT2, NHP2, UQCC4, ETHE1, DAD1, WDR18, NDUFS8, EXOSC5, CAPZA2, TMEM216, ARL4A, TBCB, ZNF622, NEDD8, RTCB, VKORC1,
MRPL22, NDUFB8, FAHD1, TMEM179B, PDCD6, WDR83OS, MRPS7, MED10, NAA20, TIMM23, MMADHC, MRPL54, MRPS18A, MRPL58, TMEM11, MICOS13, BLVRA, NDUFA1, AIMP2, ATP5PO, PAK1IP1, ERAL1, POP4, GRPEL1, BNIP1,
EEF1E1, C14orf119, GTF3A, NDUFA8, POMP, C11orf98, PDZD11, PSMA2, TSSC4, ELOF1, FAM32A, ISCA2, NGDN, PHPT1, DGCR6L, FAM174C, SELENOH, COXFA4, CLPP, KRT10-AS1, ECE2, PSME2, MRPL43, SBDS, TMEM230,
MRPL28, NOP16, GLRX2, HSPE1-MOB4, RRAGA, UQCRFS1, DPM2, UCHL3, NOL7, STRA13, DPY30, ELOB, SCAND1, DCAF13, PEX3, ANAPC11, NME1, TEFM, PSMG3, TGDS, SPCS2, RTF2, ALG5, TP53RK, DUSP23,
SUCLA2, SLC67A1-AS, COPS8, MPV17L2, COA3, PSMD10, TMEM126A, MRPL18, MPHOSPH6, MTERF3, RPL36AL, COMMD1, CUTA, CDK5, NDUFC1, OTUB1, TIMM21, PSMF1, RAB1A, PSENEN, LCMT1, RPP21, DPAGT1, PINX1, PBDC1,
METTL5, RPP40, UNC50, BANF1, MRPS15, BUD23, RPL26L1, RNF181, TXNL1, MRPL39, NDUFB7, PRADC1, NDUFB9, JOSD2, FLYWCH2, VTA1, EMC6, SRA1, CUEDC2, QDPR, ELAC1, LENG1, SDHD, ANXA5, RP11-111K18.1,
FUCA2, RTL8A, RPF2, PHLDA2, ATP5MC1, NDUFS3, OCIAD2, TXNDC9, LSM10, NTMT1, POLR2G, MRPL51, MCTS1, HMBS, SKP1, ECH1, RAB2A, EIF4EBP1, NDUFA12, SURF2, EEF1AKMT1, RNF113A, LSM4, MRPS26, TMA16,
NDUFB3, PSMA5, MRPL40, TIMM17A, TRMT112, PSMB2, TIMM13, SDHB, SELENOS, PTS, ANAPC10, NDUFV2, SBDSP1, MRPL21, DBNDD2, MRPS34, ARF4, ZNF511, COMMD9, COMMD3, CDK2AP2, YIPF1, ELP5, MAD2L1BP, ROMO1,
EIF3K, CCDC167, PDE6D, MORF4L2, LTV1, CSNK2B, RIOK2, TMEM126B, NOP10, NDUFAB1, NUDT1, SDCBP, MRPS11, ARFIP2, TXNDC12, MRPL53, PLGRKT, PSPHP1, VPS25, IFT43, METTL26, C1GALT1C1, PIN1, UQCR11, SSNA1
